isocarboxazid
Homo sapiens, DSigDB

Evidence: PubChem bioassay activity

Targets (3):
- CYP1A2 (cytochrome P450 family 1 subfamily A member 2)
- ESR1 (estrogen receptor 1): Potency 5.0738 uM
- ITGA4 (integrin subunit alpha 4)
